Hereditary Non-Polyposis Colon Cancer Type 2
Homo sapiens, DisGeNET, curated associations

UMLS: C1333991
Class: Neoplastic Process

Associated genes (19):
- MLH1 (mutL homolog 1): score 0.71; CLINGEN, CTD, GENOMICS_ENGLAND, UNIPROT; 70 papers
- ATM (ATM serine/threonine kinase): score 0.30; CLINGEN; 6 papers
- BARD1 (BRCA1 associated RING domain 1): score 0.30; CLINGEN; 4 papers
- CDH1 (cadherin 1): score 0.30; CLINGEN; 6 papers
- CDKN1B (cyclin dependent kinase inhibitor 1B): score 0.30; CLINGEN; 8 papers
- CTNNA1 (catenin alpha 1): score 0.30; CLINGEN; 0 papers
- EPHX1 (epoxide hydrolase 1): score 0.30; CLINGEN; 3 papers
- MSH3 (mutS homolog 3): score 0.30; CLINGEN; 6 papers
- PTPRJ (protein tyrosine phosphatase receptor type J): score 0.30; CLINGEN; 1 papers
- RPS20 (ribosomal protein S20): score 0.30; CLINGEN; 2 papers
- SMARCA4 (SWI/SNF related BAF chromatin remodeling complex subunit ATPase 4): score 0.30; CLINGEN; 2 papers
- XRCC4 (X-ray repair cross complementing 4): score 0.30; CLINGEN; 1 papers
- EXO1 (exonuclease 1): score 0.30; CLINGEN; 6 papers
- CHEK2 (checkpoint kinase 2): score 0.30; CLINGEN; 12 papers
- FAN1 (FANCD2 and FANCI associated nuclease 1): score 0.30; CLINGEN; 4 papers
- MLH3 (mutL homolog 3): score 0.30; CLINGEN; 6 papers
- SEMA4A (semaphorin 4A): score 0.30; CLINGEN; 2 papers
- NFKBIZ (NFKB inhibitor zeta): score 0.30; CLINGEN; 1 papers
- PALB2 (partner and localizer of BRCA2): score 0.30; CLINGEN; 7 papers
